Gene list: Vitreoretinal degeneration
Species: Homo sapiens
Database: Enrichr library Rare Diseases GeneRIF Gene Lists
Set type: genes associated with a disease
Resource: https://www.ncbi.nlm.nih.gov/gene/about-generif

Genes (18):
- ABCA1 (ATP binding cassette subfamily A member 1)
- BEST1 (bestrophin 1)
- CD93 (CD93 molecule)
- COL18A1 (collagen type XVIII alpha 1 chain)
- COL2A1 (collagen type II alpha 1 chain)
- COL4A4 (collagen type IV alpha 4 chain)
- COL9A2 (collagen type IX alpha 2 chain)
- FADS1 (fatty acid desaturase 1)
- FBLN1 (fibulin 1)
- FBN1 (fibrillin 1)
- GSTM1 (glutathione S-transferase mu 1)
- KCNJ13 (potassium inwardly rectifying channel subfamily J member 13)
- NDP (norrin cystine knot growth factor NDP)
- PDE6A (phosphodiesterase 6A)
- POSTN (periostin)
- TIMP3 (TIMP metallopeptidase inhibitor 3)
- TSPAN12 (tetraspanin 12)
- VCAN (versican)
